Organism: Homo sapiens
Source: Gene Ontology annotations
Aspect: biological process
Evidence codes: IBA biological aspect of ancestor; IDA direct assay; IMP mutant phenotype; ISS sequence or structural similarity

Genes annotated directly (4):
- DNM2 (dynamin 2): involved in, IDA PMID:24135484; ISS
- CIBAR1 (CBY1 interacting BAR domain containing 1): involved in, IMP PMID:30404948
- OPA1 (OPA1 mitochondrial dynamin like GTPase): involved in, IDA PMID:20185555; IDA PMID:32228866; IDA PMID:37612504; IDA PMID:37612506
- SH3GL2 (SH3 domain containing GRB2 like 2, endophilin A1): involved in, IBA

Further genes annotated to more specific terms (5):
- SNX1 (sorting nexin 1)
- MICALL2 (MICAL like 2)
- CORO1C (coronin 1C)
- SNX5 (sorting nexin 5)
- TMCC1 (transmembrane and coiled-coil domain family 1)

GO term: membrane tubulation
A membrane organization process resulting in the formation of a tubular projection. This may face inwardly (as in tubular membrane invaginations) or outwardly (as in endosomal tubules).
Identifier: GO:0097749
Parent terms: is a membrane organization
Child terms with annotated genes: endosome membrane tubulation (5)
